Organism: Homo sapiens
Source: Enrichr library Rare Diseases AutoRIF Gene Lists
Set type: genes associated with a disease
Resource: https://amp.pharm.mssm.edu/geneshot/

Genes (301):
ABCB6, ABHD12, ABO, ACE, ACTN1, ADAM21, ADAMTSL1, AGK, ALDH1A3, ALKBH1, ARAF, ARX, ASXL1, ASXL2, ATOH7, ATR, AVEN, BAD, BAX, BCL2, BCL2L12, BCL2L13, BCL6, BCOR, BEST1,
BMP1, BMP2, BMP4, BMP7, BOLL, C12orf57, CASP3, CAST, CBS, CCDC177, CCS, CD14, CD46, CHAT, CHD7, CHKB, CHST14, CIC, CIMAP3, CNKSR1, COIL, COL18A1, COL4A1, COX16, COX7B,
CRB1, CRYBA4, CRYGC, CTNNB1, CTNS, CYP1B1, CYP2U1, DAAM1, DACH1, DBT, DCAF5, DDHD1, DDHD2, DERA, DGKE, DLX5, DMD, DOLK, DSC3, DVL3, EFTUD2, EGR1, EHD1, EN1, EPS15,
ERG, ERH, EXD2, EYA1, EYA2, EYA3, F2, FAS, FAT1, FAT4, FAU, FBLN1, FGF10, FGF2, FGF8, FGFR2, FH, FKTN, FNBP4, FOS, FOXC1, FOXD3, FOXE3, FOXI2, FRAS1,
FREM1, FREM2, FRS3, FSCN2, FURIN, FUZ, FZD5, GALE, GALT, GAN, GCNT2, GDF3, GDF6, GFAP, GHRH, GJA1, GJA3, GJA8, GLI1, GLI2, GLI3, GLUL, GNRH1, GRB2, GUCA1B,
HCCS, HES1, HESX1, HMGB1, HOXA1, HOXB1, HTRA1, IDE, IFT88, IGHD, IHH, ISL1, JAG1, KDM6A, KIT, KMT2D, LAMA1, LAMA5, LEF1, LHX2, LHX3, LHX4, LRAT, MAB21L2, MAF,
MBP, MECP2, MFRP, MITF, MKS1, MLN, MME, MPP7, MSX1, MTOR, MYC, MYCN, MYO10, NAA10, NAT2, NDP, NDST1, NDUFB11, NF1, NIN, NNAT, NOTCH1, NPY, OLFM2, OTX2,
PAM, PAX2, PAX3, PAX5, PAX6, PAXIP1, PCYT1A, PDE6A, PGAP1, PHIP, PI3, PIEZO2, PIP, PITX2, PITX3, PLA2G4A, PNPLA6, PNPT1, POLA1, POLE, POMC, POMGNT1, PORCN, POU1F1, POU2F1,
POU2F2, PRDM5, PRKN, PRL, PROP1, PROX1, PRRX1, PRSS56, PTCH1, PTDSS1, PTER, PTPN11, RAN, RARB, RASGRF1, RAX, RBP4, RGR, RGS9, RHO, ROBO3, RPE, RPE65, RPGR, RPGRIP1,
RS1, RTN1, SACS, SALL1, SALL2, SALL4, SCLT1, SERAC1, SHH, SIX1, SIX3, SIX4, SIX6, SKI, SLC10A1, SLC18A2, SLC37A4, SLC39A4, SLC39A9, SLC8A3, SMOC1, SOS2, SOX1, SOX10, SOX11,
SOX2, SOX3, SOX8, SOX9, SPARC, SRI, SRSF5, SRY, STRA6, STRADA, SUFU, SV2A, SYNJ2BP, TAFAZZIN, TBC1D32, TBX2, TBX3, TCF3, TCOF1, TDH, TECTA, TENM3, TET2, TF, TFAP2A,
TFAP2C, TFE3, TFEB, TG, TGFB2, TGIF1, TMEM114, TMX3, TNF, TNR, TOX, TRH, TRIO, TSHB, TYR, VANGL2, VAX1, VAX2, VIP, VIT, VSX1, VSX2, WNT1, WNT8B, YAP1,
ZFX

Gene set: Anophthalmia or microphthalmia retinal dystrophy and/or myopia associated with brain anomalies
